Organism: Homo sapiens
Source: Enrichr library Enrichr Submissions TF-Gene Coocurrence
Set type: genes that most often occur with a transcription factor in gene lists submitted by users
Resource: http://amp.pharm.mssm.edu/Enrichr

Genes (299):
ACTA1, ACTA2, ACTC1, ACTN2, ADAMTS1, ADCY1, ADCY5, ADORA2A, ADRA2A, AGT, AGTR1, ALCAM, ALDH1A1, ANK1, APOD, APOE, AQP1, AR, ARPP21, ATF3, ATP1A2, ATP1B2, AURKB, B3GALT2, BCHE,
BCL2, BDNF, BHLHE40, BMP2, BMP7, CA2, CA3, CA4, CACNA1A, CADM1, CADPS2, CAMK2A, CAMK2B, CAMK2N1, CASQ2, CCL2, CCN1, CCN2, CCND1, CCND2, CD36, CD44, CD74, CDH13, CDH19,
CDH2, CDH4, CDKN1A, CELSR1, CHD6, CHEK2, CHL1, CLU, COL11A1, COL1A1, COL1A2, COL3A1, COL5A1, COL5A2, CPE, CRYAB, CRYM, CX3CL1, CXCL10, CXCL12, CXCL14, CXCR4, DACH1, DBP, DCLK1,
DCN, DDAH1, DDC, DDIT4, DDIT4L, DDR2, DES, DGKB, DHRS3, DLC1, DLG2, DPYSL2, DRD2, DUSP1, DUSP6, EBF1, EDNRB, EGLN3, EGR1, EGR2, EGR3, ENPP2, EPAS1, EPHX1, ESR1,
ESRRG, ETV1, EYA1, FABP7, FAM107A, FANCA, FBLN5, FGF1, FGFR1, FHL2, FMO4, FN1, FOS, FOXO1, FRZB, FST, FZD9, G0S2, GADD45G, GAP43, GAS7, GATM, GFRA1, GFRA2, GHR,
GJA1, GMPR, GNG4, GNG7, GPD1, GPM6A, GPM6B, GPX3, GRB14, GRIK2, GUCY1A1, HEY1, HEY2, HHAT, HLF, HOOK1, HOOK2, ID1, ID3, ID4, IGF1, IGF2, IGFBP3, IGFBP4, IGFBP5,
IGFBP6, IL33, INHBA, ISL1, ITGA9, ITIH5, JUN, JUNB, KCNAB1, KCNB1, KCNH1, KCNIP2, KCNK2, KDR, KIT, LGALS12, LGALS3, LGALSL, LMO2, LOXL2, LPAR1, LPL, LRIG1, MATN2, MEF2C,
MEIS2, MEST, MGP, MME, MN1, MRTFA, MYC, MYH7, NCAM1, NCKAP5, NCOA3, NDRG2, NEXN, NFIA, NGEF, NGFR, NNAT, NPAS2, NPPC, NPR3, NPTX2, NR2F1, NR4A1, NR4A2, NR4A3,
NRP1, NRP2, NTRK2, OLFM1, P2RY1, PAX6, PCDHB16, PCP4, PCSK2, PDE10A, PDE1B, PDE4B, PDE7B, PDK4, PDPK1, PDZD2, PENK, PKIA, PLP1, PLPP3, PLXNA2, PMEPA1, PMP22, POLR2D, POSTN,
PPARGC1A, PPP1R1A, PPP1R1B, PPP1R3C, PRG2, PRNP, PRRX1, PRSS23, PTGS2, PTN, PTP4A3, PTPN5, PXDN, RAMP1, RAP1GAP, RARB, RASD2, RASGRP1, RASGRP2, RBP1, RELN, RGS16, RGS18, RGS2, RGS4,
RGS9, RYR1, RYR3, SCN3A, SCN4B, SEMA6D, SERPINB8, SERPINE1, SERPINE2, SFRP1, SGK1, SGK3, SHISA2, SLC1A2, SLC4A4, SLIT3, SNCA, SOCS2, SORBS1, SORBS2, SORCS2, SOX11, SOX6, SOX9, SPARCL1,
SPON1, SPP1, SULF1, SYNDIG1L, TAC1, TAGLN, TENM4, TESC, TGFB2, THBS1, THBS4, TIMP3, TINAGL1, TNC, TNS1, TRAF3, TXNIP, VAT1L, VCAM1, VCAN, VEGFA, VIM, VSIG2, ZBTB16

Gene list: RXRG
